GO term: positive regulation of cell migration
Species: Sus scrofa
Database: Gene Ontology annotations
Description: Any process that activates or increases the frequency, rate or extent of cell migration.
Identifier: GO:0030335
Synonyms: up regulation of cell migration; up-regulation of cell migration; upregulation of cell migration
Parent terms: is a regulation of cell migration; is a positive regulation of cell motility
Regulates: positively regulates cell migration
Child terms with annotated genes: positive regulation of leukocyte migration (70); positive regulation of endothelial cell migration (59); positive regulation of epithelial cell migration (28); positive regulation of fibroblast migration (7); positive regulation of smooth muscle cell migration (8); positive regulation of cell migration by vascular endothelial growth factor signaling pathway (1); positive regulation of trophoblast cell migration (4); positive regulation of wound healing, spreading of epidermal cells (3); positive regulation of glial cell migration (4); positive regulation of substrate-dependent cell migration, cell attachment to substrate (2); positive regulation of cell chemotaxis to fibroblast growth factor (2); positive regulation of cardiac neural crest cell migration involved in outflow tract morphogenesis (2); positive regulation of mesenchymal stem cell migration (1); positive regulation of hematopoietic stem cell migration (2); positive regulation of metanephric mesenchymal cell migration (2); positive regulation of neuron migration (11)
Aspect: biological process
Evidence codes: IBA biological aspect of ancestor; IEA electronic annotation; IMP mutant phenotype; ISS sequence or structural similarity

Genes annotated directly (10):
- CASS4 (Cas scaffold protein family member 4): involved in, ISS
- CCL3L1 (chemokine (C-C motif) ligand 3-like 1): involved in, ISS; IBA
- CXCL16 (C-X-C motif chemokine ligand 16): involved in, IEA; IBA
- FGF1 (fibroblast growth factor 1): involved in, IEA; ISS
- HSPA5 (heat shock protein family A (Hsp70) member 5): involved in, IEA; ISS
- INS (insulin): involved in, IMP PMID:12138094
- ITGB1 (integrin subunit beta 1): involved in, ISS
- PLET1 (placenta expressed transcript 1): involved in, IBA; ISS
- RAP2B (RAP2B, member of RAS oncogene family): involved in, ISS
- VIL1 (villin 1): involved in, IEA; ISS

Genes annotated directly: involved in, IEA (107):
P2RX4, FGR, TRIP6, HSPA8, MMP7, ITGB3, I3LUB6, SOD2, ELP3, DAPK3, ELP6, EPHA2, ITGAV, ZNF304, PDPN, DAB2, CEMIP, ADRA2A, EGF, WNT5B, RHOD, PIK3CD, MMP14, COL1A1, GPNMB,
NTRK3, IGSF8, PRKCA, LEF1, LAMB1, ELP5, ZNF268, PPM1F, VEGFA, TWIST2, DDRGK1, EPHA1, EPHA4, ROR2, SMO, SNAI1, HBEGF, FERMT2, PECAM1, NOTCH1, TRIM32, STX4, GPER1, SNAI2, ANGPTL3,
CLDN1, PDGFRA, HAS2, ADAM9, PINK1, ADAM17, CSF1, F3, MDK, PDGFRB, BMP2, FERMT3, SH3RF2, MAZ, AGER, RAP2A, EPHB2, FER, VEGFC, LAMC2, SMIM22, MGAT5, RAB40B, PDCD10, MYLK,
LRRC15, CDH13, SPRY2, EDN1, ME3, CXCR4, HGF, NRP1, TRADD, TIAM1, PPP3CA, CARMIL1, XBP1, RET, CDC42, TGFBR1, ADAM10, NUMB, MYO1C, CEP43, RIPOR1, CCR1, LGR6, CCL11, LOC100152566,
THBS1, TWIST1, CLEC7A, ATM, SPHK1, ACTG1, MIEN1

Genes annotated directly: involved in, IBA (31):
CCL14, CCL16, CCL19, CCL2, CCL22, CCL25, CCL4, CCL5, CCL8, CSF1R, FLT4, I3LCL5, KIT, PDGFC, PDGFD, SEMA3A, SEMA3B, SEMA3C, SEMA3D, SEMA3E, SEMA3F, SEMA3G, SEMA4A, SEMA4B, SEMA4C,
SEMA4G, SEMA5A, SEMA5B, SEMA6B, SEMA7A, XCL1

Genes annotated directly: involved in, ISS; IEA (5):
TGFB1, F2R, RACK1, CTSH, F2RL1

Genes annotated directly: involved in, IBA; IEA (12):
- KDR (kinase insert domain receptor)
- FAM110C (family with sequence similarity 110 member C)
- CCN1 (cellular communication network factor 1)
- CCL26 (C-C motif chemokine ligand 26)
- CXCL12 (C-X-C motif chemokine ligand 12)
- SEMA4D (semaphorin 4D)
- ARHGEF39 (Rho guanine nucleotide exchange factor 39)
- PDGFB (platelet derived growth factor subunit B)
- SACK1H (scaffolding CK1 anchoring protein H)
- FLT1 (fms related receptor tyrosine kinase 1)
- FAM89B (family with sequence similarity 89 member B)
- PTK2B (protein tyrosine kinase 2 beta)

Further genes annotated to more specific terms (142):
A0A8W4FHP1, ABL1, ACVR1B, ADAM8, ADAMTS1, AGT, AIF1, AKIRIN1, AKT2, AKT3, ANGPT4, ANXA1, APP, ARF6, ARHGEF2, ASCL2, ATOH8, BAG4, BMP7, C3AR1, C5AR1, CALR, CAPN7, CCR2, CCR6,
CD40, CD74, CMKLR1, CREB3, CRKL, CX3CR1, DAB2IP, DDR2, DMTN, DOCK5, DOCK8, EDN2, EPB41L4B, ETS1, F7, FBXO5, FERMT1, FGD4, FGF10, FGF16, FGF18, FGF7, FGFBP1, FGFR1, FN1,
FOXC2, FUT1, FUT4, GAB1, GAS6, GATA3, GJA1, GPI, GPLD1, GREM1, HDAC6, HDAC9, HIF1A, HMOX1, HSPB1, ICAM1, IFNG, IL12A, IL23A, INSL3, JAM2, JCAD, KIF20B, LOC100737180, LOC102166402,
LOC110260995, LYVE1, MADCAM1, MAP2K3, MAPRE2, MCU, MET, MIA3, MMP9, MOSPD2, MSTN, MTOR, NIPBL, NSMF, OXSR1, P4HB, PERP, PGF, PIK3C2A, PIK3CB, PIK3CG, PLAA, PLCG1, PLCG2, PLPP3,
PLVAP, PRKCE, PRKD2, PTN, PTPRC, RAB11A, RAB25, RAPGEF2, RARRES2, RHOA, RHOJ, RRAS, RTN4, S100A14, SEMA6A, SERPINE1, SHTN1, SMURF2, SOX9, SP1, SPARC, SRC, SRPX2, STAT5A, STK4,
SYDE1, TEK, TGFB2, TGFBR3, TMEM201, TNFRSF18, TNFSF18, TREM2, VEGFB, VEGFD, VIM, VTN, WNK1, WNT5A, ZNF580, ZNF609, ZP3
